Organism: Rattus norvegicus
Source: miEAA, GO Annotations indirect mature

microRNAs (4):
- rno-miR-200c-3p
- rno-miR-200b-3p
- rno-miR-200a-3p
- rno-miR-429

microRNA set: regulation of mesenchymal cell proliferation (GO:0010464)
